# phospholipase C-activating dopamine receptor signaling pathway

Organism: Bos taurus
Source: Gene Ontology annotations
Aspect: biological process
Evidence codes: IBA biological aspect of ancestor; IEA electronic annotation

A phospholipase C-activating receptor G protein-coupled receptor signaling pathway initiated by dopamine binding to its receptor on the surface of a target cell, and ending with the regulation of a downstream cellular process, e.g. transcription.

Genes annotated directly (4):
- DRD4 (dopamine receptor D4): involved in, IEA
- GNA11 (G protein subunit alpha 11): involved in, IBA
- GNA14 (G protein subunit alpha 14): involved in, IBA
- GNA15 (G protein subunit alpha 15): involved in, IBA

Identifier: GO:0060158
Parent terms: is a phospholipase C-activating G protein-coupled receptor signaling pathway; is a G protein-coupled dopamine receptor signaling pathway
